Organism: Mus musculus
Source: miEAA, GO Annotations indirect mature

microRNAs (17):
mmu-miR-1896, mmu-miR-200b-3p, mmu-miR-5127, mmu-miR-3064-5p, mmu-miR-340-5p, mmu-miR-1971, mmu-miR-5125, mmu-miR-129-2-3p, mmu-miR-200a-3p, mmu-miR-150-5p, mmu-miR-3083-5p, mmu-miR-3473b, mmu-miR-129-1-3p, mmu-miR-3085-3p, mmu-miR-3094-5p, mmu-miR-1981-5p, mmu-miR-3110-5p

microRNA set: cell-cell signaling by wnt (GO:0198738)
